# nuclear anchoring variant

Organism: Caenorhabditis elegans
Source: WormBase phenotype annotations

The nucleus or nuclei are not positioned in a similar manner or pattern in the cell or syncytium to that observed in controls.

Genes whose perturbation gives this phenotype (7):
- mig-5 (Segment polarity protein dishevelled homolog mig-5): (RNAi) WBPaper00036055
- anc-1 (Calponin-homology (CH) domain-containing protein;KASH domain-containing protein;Nuclear anchorage protein 1): (allele) WB:WBVar00144282; (allele) WB:WBVar00144314; (allele) WB:WBVar00144372; 3 more
- dsh-2 (DiSHevelled related): (RNAi) WBPaper00036055
- gsk-3 (Glycogen synthase kinase-3): (RNAi) WBPaper00036055
- mom-2 (Protein mom-2): (RNAi) WBPaper00036055
- mom-5 (Protein mom-5): (RNAi) WBPaper00036055
- src-1 (Tyrosine protein-kinase src-1): (RNAi) WBPaper00036055

Identifier: WBPhenotype:0001997
Parent terms: is a nuclear positioning variant
